increased duration of lag phase
Schizosaccharomyces pombe, PomBase single-locus phenotype annotations

A cell population phenotype in which a population in a culture remains in lag phase longer than normal. The onset of exponential growth is thus delayed.

Identifier: FYPO:0001942
Synonyms: delayed exponential growth; prolonged lag phase
Parent terms: is a cell population phenotype; is a abnormal phenotype

Genes whose perturbation gives this phenotype (5):
- lkh1 (dual-specificity): lkh1delta (deletion, cell growth assay) PMID:11741326
- res1 (MBF transcription factor complex subunit Res1): res1- (unknown, Not assayed or wild type, cell growth assay) PMID:1464317
- ryh1 (Rab family GTPase Ryh1): ryh1delta (deletion, cell growth assay) PMID:2112088
- tco89 (TORC1 subunit Tco89): tco89delta (deletion, cell growth assay) PMID:28281664
- tpx1 (thioredoxin peroxidase Tpx1): tpx1delta (deletion, cell growth assay) PMID:24521463
